Organism: Homo sapiens
Source: Orphanet rare diseases and associated genes

Associated genes (1):
- BICD2 (BICD cargo adaptor 2): disease-causing germline mutation(s), PMID:23664119

Disease: BICD2-related autosomal dominant childhood-onset proximal spinal muscular atrophy
Identifier: ORPHA:363454
Parent terms: is a Autosomal dominant childhood-onset proximal spinal muscular atrophy
